Organism: Danio rerio
Source: Alliance of Genome Resources disease annotations
Evidence codes: IEA electronic annotation

Associated genes (3):
- rnaset2 (ribonuclease T2): marker via orthology, IEA based on RNASET2 (Hsa)
- srsf2a (serine and arginine rich splicing factor 2a): marker via orthology, IEA based on SRSF2 (Hsa)
- srsf2b (serine and arginine rich splicing factor 2b): marker via orthology, IEA based on SRSF2 (Hsa)

Disease: pulmonary neuroendocrine tumor
Identifier: DOID:5410
Parent terms: is a lung cancer
